alpha-(1->3)-fucosyltransferase activity
Canis lupus familiaris, Gene Ontology annotations

Catalysis of the transfer of an L-fucosyl group from GDP-beta-L-fucose to an acceptor molecule to form an alpha-(1->3) linkage.

Identifier: GO:0046920
Synonyms: alpha(1,3)-fucosyltransferase activity; alpha-(1,3)-fucosyltransferase activity; alpha-1,3-fucosyltransferase activity
Parent terms: is a fucosyltransferase activity
Child terms with annotated genes: 4-galactosyl-N-acetylglucosaminide 3-alpha-L-fucosyltransferase activity (4)
Aspect: molecular function
Evidence codes: IBA biological aspect of ancestor; IEA electronic annotation; ISS sequence or structural similarity

Genes annotated directly (6):
- FUT7 (fucosyltransferase 7): enables, IEA
- POFUT3 (protein O-fucosyltransferase 3): enables, IEA; IBA
- FUT5 (fucosyltransferase 5 (alpha (1,3) fucosyltransferase)): enables, IEA
- FUT4 (fucosyltransferase 4): enables, IEA
- FUT9 (fucosyltransferase 9): enables, ISS; IEA
- POFUT4 (protein O-fucosyltransferase 4): enables, IEA; IBA
